Gene list: pronephric proximal tubule development (GO:0035776)
Species: Danio rerio
Database: FishEnrichr library GO Biological Process GeneRIF Predicted zscore
Set type: genes predicted for the term from their co-expression with genes already linked to it

Genes (59):
- abrab (actin binding Rho activating protein b)
- aicda (activation induced cytidine deaminase)
- asic1a (acid sensing ion channel subunit 1a)
- avpr1ab (arginine vasopressin receptor 1Ab)
- bag3 (BAG cochaperone 3)
- calcrla (calcitonin receptor like receptor a)
- casp8 (caspase 8, apoptosis-related cysteine peptidase)
- cdx1a (caudal type homeobox 1a)
- cebpa (CCAAT enhancer binding protein alpha)
- clcn2b (chloride voltage-gated channel 2b)
- crispld2 (cysteine rich secretory protein LCCL domain containing 2)
- cxcl18b (chemokine (C-X-C motif) ligand 18b)
- cyp21a2 (cytochrome P450 family 21 subfamily A member 2)
- dpt (dermatopontin)
- draxina (dorsal inhibitory axon guidance protein a)
- efemp2a (EGF-like fibulin extracellular matrix protein 2a)
- egfra (epidermal growth factor receptor a (erythroblastic leukemia viral (v-erb-b) oncogene homolog, avian))
- egr1 (early growth response 1)
- elovl5 (ELOVL fatty acid elongase 5)
- fn1b (fibronectin 1b)
- fosab (Fos proto-oncogene, AP-1 transcription factor subunit b)
- fosl2 (FOS like 2, AP-1 transcription factor subunit)
- foxc1b (forkhead box C1b)
- gbp4 (guanylate binding protein 4)
- gdnfa (glial cell derived neurotrophic factor a)
- gna12a (G protein subunit alpha 12a)
- gng2 (G protein subunit gamma 2)
- gnrh2 (gonadotropin releasing hormone 2)
- hapln1a (hyaluronan and proteoglycan link protein 1a)
- hmox1a (heme oxygenase 1a)
- il4r.1 (interleukin 4 receptor, tandem duplicate 1)
- jdp2b (Jun dimerization protein 2b)
- klf4 (KLF transcription factor 4)
- ly86 (lymphocyte antigen 86)
- lyn (LYN proto-oncogene, Src family tyrosine kinase)
- mmp14b (matrix metallopeptidase 14b (membrane-inserted))
- mmp2 (matrix metallopeptidase 2)
- mthfd1a (methylenetetrahydrofolate dehydrogenase (NADP+ dependent) 1a, methenyltetrahydrofolate cyclohydrolase, formyltetrahydrofolate synthetase)
- mul2 (mitochondrial E3 ubiquitin protein ligase 2)
- nes (nestin)
- notum2 (notum pectinacetylesterase 2)
- p4ha2 (procollagen-proline, 2-oxoglutarate 4-dioxygenase (proline 4-hydroxylase), alpha polypeptide 2)
- pdgfrb (platelet-derived growth factor receptor, beta polypeptide)
- pkd2 (polycystic kidney disease 2)
- ptges (prostaglandin E synthase)
- quob (quattro b)
- rap1b (RAP1B, member of RAS oncogene family)
- sdc4 (syndecan 4)
- spry4 (sprouty homolog 4 (Drosophila))
- stat6 (signal transducer and activator of transcription 6, interleukin-4 induced)
- tcf21 (transcription factor 21)
- tfpi2 (tissue factor pathway inhibitor 2)
- tgfb1a (transforming growth factor, beta 1a)
- tnfrsf1a (tumor necrosis factor receptor superfamily, member 1a)
- tnfsf13b (TNF superfamily member 13b)
- usb1 (U6 snRNA biogenesis 1)
- vegfaa (vascular endothelial growth factor Aa)
- vim (vimentin)
- xbp1 (X-box binding protein 1)
